Gene list: TG(18:1(11Z)/24:1(15Z)/20:3(5Z,8Z,11Z))
Species: Homo sapiens
Database: Harmonizome dataset HMDB Metabolites of Enzymes
Link: http://www.hmdb.ca/metabolites/HMDB49369
Set type: metabolite
Association: protein-metabolite associations by manual literature curation
Measurement: association by literature curation

Genes (34):
MTTP, LPL, APOE, MOGAT1, CPT1B, SLC27A1, PNLIPRP1, P4HB, CPT2, PNPLA3, DGAT1, MGLL, PNLIPRP2, MOGAT2, LIPA, LIPC, DGAT2, PNPLA4, APOC3, LIPF, LIPG, APOB, CES1, APOA4, LIPE,
APOA5, CETP, MOGAT3, PNLIP, CEL, CD36, APOA1, CPT1A, PLB1
